Organism: Canis lupus familiaris
Source: Gene Ontology annotations
Aspect: biological process
Evidence codes: IEA electronic annotation

Genes annotated directly (1):
- NPHP3 (nephrocystin 3): involved in, IEA

GO term: determination of stomach left/right asymmetry
Determination of the asymmetric location of the stomach with respect to the left and right halves of the organism.
Identifier: GO:0071909
Parent terms: is a determination of digestive tract left/right asymmetry; part of stomach development
